phosphatase binding
Mus musculus, Gene Ontology annotations

Binding to a phosphatase.

Identifier: GO:0019902
Parent terms: is a enzyme binding
Child terms with annotated genes: protein phosphatase binding (196)
Aspect: molecular function
Evidence codes: IBA biological aspect of ancestor; IEA electronic annotation; IPI physical interaction; ISO sequence orthology; ISS sequence or structural similarity

Genes annotated directly (17):
- Cd300a (CD300A molecule): enables, IPI with Ptpn6 (has input Ptpn6) PMID:12893283; IPI with Ptpn11 (has input Ptpn11) PMID:12893283; IPI with Inpp5d (has input Inpp5d) PMID:12893283
- Ctsc (cathepsin C): enables, ISO; IEA
- Lilrb4a (leukocyte immunoglobulin-like receptor, subfamily B, member 4A): enables, IPI with Ptpn6 PMID:9973385
- Mapk1 (mitogen-activated protein kinase 1): enables, IPI with Dusp1 PMID:8221888; IEA; ISO
- Nherf1 (NHERF family PDZ scaffold protein 1): enables, IPI with Pten PMID:16456542; IPI with Pten PMID:18190691; IEA; ISO
- Nherf2 (NHERF family PDZ scaffold protein 2): enables, IPI with Pten PMID:16456542; IEA; ISO
- Ppara (peroxisome proliferator activated receptor alpha): enables, ISO; IEA
- Ppp1r27 (protein phosphatase 1, regulatory subunit 27): enables, ISS; IBA; IEA; ISO
- Ppp3r1 (protein phosphatase 3, regulatory subunit B, alpha isoform (calcineurin B, type I)): enables, IPI with Ppp3ca PMID:26794871; IBA; IEA; ISO
- Ppp3r2 (protein phosphatase 3, regulatory subunit B, alpha isoform (calcineurin B, type II)): enables, IBA
- Reg1 (regenerating islet-derived 1): enables, ISO; IEA
- Saxo4 (stabilizer of axonemal microtubules 4): enables, ISS; IBA; ISO
- Sbf2 (SET binding factor 2): enables, IPI with Mtmr2 (has input Mtmr2) PMID:16399794
- Sfi1 (Sfi1 homolog, spindle assembly associated (yeast)): enables, ISS; IBA; IEA; ISO
- Sh3yl1 (Sh3 domain YSC-like 1): enables, IEA; ISO PMID:21624956
- Syk (spleen tyrosine kinase): enables, IPI with Ptpn6 PMID:22496641; IPI with Ubash3b (occurs in platelet) PMID:27609517
- Trpc4ap (transient receptor potential cation channel, subfamily C, member 4 associated protein): enables, ISS; IBA; IEA; ISO

Genes annotated directly: enables, IEA; ISO (12):
Cep192, Cry1, Cry2, Ctnnb1, Mapk3, Nfatc2, Ptpa, Rcan3, Smad2, Smad3, Sptbn4, Terf2ip

Genes annotated directly: enables, ISS; ISO (5):
- Dlg3 (discs large MAGUK scaffold protein 3)
- Dzip3 (DAZ interacting protein 3, zinc finger)
- Magi2 (membrane associated guanylate kinase, WW and PDZ domain containing 2)
- Sytl2 (synaptotagmin-like 2)
- Tsc2 (TSC complex subunit 2)

Genes annotated directly: enables, ISO (16):
Grin1, Mast2, Ctnnd1, Dtnb, Ptk2, Ncam1, Adcy8, Pvrig, Siglecg, Dtna, Ppp1r11, Fcrl6, Amph, Fcrl5, Sh3gl1, Nol3

Genes annotated directly: enables, ISS; IEA; ISO (9):
Chchd3, Cnst, Csrnp2, Dlg1, Ell, Sh2d4a, Sh3rf2, Spred1, Wnk1

Genes annotated directly: enables, IEA (4):
- Ppp1r18 (protein phosphatase 1, regulatory subunit 18)
- Ppp1r35 (protein phosphatase 1, regulatory subunit 35)
- Ppp1r36 (protein phosphatase 1, regulatory subunit 36)
- Tprn (taperin)

Further genes annotated to more specific terms (184):
Bad, Akap1, Pard3, Slc9a1, Ppme1, Jup, Flt4, Sirpb1a, Lgals3, Ankle2, Cfl1, Cadm4, Clec12a, Smg5, Smtnl1, Jak1, Stat1, Rps6kb1, Kif3a, Phactr4, Ppp1r3d, Pabir1, Atp2b4, Bcl2, Cacna1c,
Grb2, Ppp2r2a, Ensa, Ppp6r3, Ppp6r1, Met, Mapt, Hsp90aa1, Akap5, Egfr, Ppp1r9b, Hmgcr, Map2k7, Ppp1r15a, Gab2, Siglech, Anapc4, Mark3, Pik3r1, Ptprt, Cdh1, Eif4ebp1, Cdh5, Sphk1, Dlg4,
Fcrl1, Shoc2, Fmr1, Lmna, Stat3, Irs2, Fbxl2, Adrb2, Strn3, Foxo1, Styxl1, Drd1, Ppp1r15b, Clec12b, Akap6, Csf1r, Bod1, Ceacam2, Ppp1cc, Pxn, Tbk1, Trp53, Hsp90b1, Pik3r2, Akap11,
Ghr, Gck, Cd33, Cacna1b, Fer, Iqgap1, Cdh2, Mapk8, Kcnn4, Adissp, Cabin1, Eif2ak3, Grin3a, Ros1, Pdlim4, Cpd, Smg7, Shc1, Pirb, Ppp3cb, Pparg, Traf3, Akt1, Anapc5, Mtmr3,
Jak3, Ppp1r9a, Nptxr, Insr, Ppp1r3a, Kat2a, Dab2ip, Stx17, Csk, Pecam1, Cdc27, Ceacam1, Git1, Kifap3, Pawr, Pstpip1, Ppp1r3f, Cdc5l, Mapk14, Tmem225, Strn, Stat6, Strn4, Mastl, Ppp1ca,
Igbp1, Ywhaz, Fas, Traf2, Slc6a3, Kcnq1, Sirpb1b, Ap3b1, Sod1, Magi3, Nfatc1, Rack1, Cttnbp2nl, Map3k5, Cacng8, Dynlt4, Rpa2, Vrk3, Hsf4, Ppp1r3g, Ppp1r3e, Sirpa, Gna12, Arpp19, Cdkn1b,
Sirpb1c, Mvp, Vcp, Cdc5lrt9, Ppp1r3c, Stau1, Ppp6r2, Phactr1, Ptpn1, Ppp1r10, Mfhas1, Ikbkb, Itga1, Ppp1r3b, Vcan, Dlg2, Klre1, Cd22, Ywhae, Ppp2ca, Skap1, Nek2, Myo16, Itpr1, Ank1,
Anapc7, Cdc5lrt8, Snx3, Ambra1, Lck, Gtf2f1, Mtmr9, Vim, Mtmr4
